Organism: Homo sapiens
Source: miEAA, miRPathDB GO Biological process mature

microRNAs (2):
- hsa-miR-4763-3p
- hsa-miR-1207-5p

microRNA set: metanephric collecting duct development
